Organism: Danio rerio
Source: Alliance of Genome Resources disease annotations
Evidence codes: IEA electronic annotation

Associated genes (3):
- zgc:158846 (zgc:158846): implicated via orthology, IEA based on KRT1 (Hsa)
- krt5 (keratin 5): implicated via orthology, IEA based on KRT1 (Hsa)
- krt8 (keratin 8): implicated via orthology, IEA based on KRT1 (Hsa)

Disease: epidermolytic hyperkeratosis 1
An epidermolytic hyperkeratosis that is characterized in adulthood by warty flexural hyperkeratosis with fewer erosions and blisters and that usually presents at birth with erythema and blistering and that has material basis in heterozygous mutation in the keratin-1 gene (KRT1) on chromosome 12q13.
Identifier: DOID:0081358
Synonyms: EHK1
Parent terms: is a autosomal dominant disease; is a epidermolytic hyperkeratosis
